RREB1 (ras responsive element binding protein 1)
Homo sapiens, ChEA3 tissue library, brain

Content: genes co-expressed with the factor in samples of this tissue

Co-expressed genes (300):
CHST5, TP53, MARCKSL1P2, MTHFD2P1, PTGIR, PDE6A, C6orf132, BROX, EMP2, MS4A2, MARVELD2, PAQR5, TRIM45, THRAP3, DAW1, TRA2A, TNFRSF9, TOR1AIP2, DNMT3A, HMGA2, PTPN14, TRIM72, CNOT9, KIR3DX1, BCL10,
AC002429.5, SLC25A45, FFAR2, INTS6, NCMAP, ARID2, SINHCAF, CTCFL, BTN3A2, TCF23, PRRG4, RP5-1000K24.2, ZNF557, TRIM38, RO60, SP100, KLLN, GGT6, KCNK6, PLIN5, MDM4, HNRNPH1, IKZF3, PDK1, REST,
TNFAIP8, LCLAT1, RHOH, CCL28, GSDMA, GALR1, MEIOC, EFCAB3, CATSPERB, TNFSF15, CTD-2062F14.2, SAG, SLC34A2, SET, SAR1A, RP1-34L19.1, OCLN, WASF2, PGBD4, NHSL1, SLAMF7, ZNF121, NUGGC, PAN3, PCDHGA10,
GCSAML, DENND2C, RPS2P45, RNF125, NBPF14, HSD17B2, ARHGAP28, HCAR1, TSLIG1, CENPK, NANOG, PTBP2, AL365202.1, PTPN7, CDH1, ADNP, SH2D3A, CFAP107, RP11-307A17.2, F2RL3, MAPK1IP1L, SRSF3, TMEM154, SEC14L6, ADGRE2,
LSM12, MMS22L, LY9, IAH1, C1orf56, ANP32E, CYP1A2, KLRD1, WEE1, TECRL, ANKRD10, AASS, PAICS, FANCD2, HNRNPA1P54, MCOLN3, CRACR2A, SACK1F, NIBAN3, FAM76A, EMX2, NUP107, ZNF286A, LRRC37A, TMEM236,
TMEM40, UGT2A1, CLN3, RAD52, H2BC26, C4orf36, MDS2, WTAP, ZNF969P, AJUBA, PAFAH1B2, CHD1, RP11-158O16.1, RP11-453N18.1, CSNK1A1, NECTIN4, ATP6V0D2, CRX, MIER1, RDH16, CDKAL1, ZC3H4, STRN3, POU2F3, RP11-749H20.3,
AMD1P4, TCTN2, CAPZA1, LRRC74B, AC011043.1, RIN2, AICDA, ATP8B3, SHISAL2A, OLA1P3, ZNG1C, DCLRE1C, CKS2, ITK, GCM1, ZNF814, ANAPC15, RP11-10O17.1, KIF14, LBR, NOP58, ACSM2A, ZNF621, FYB2, SCIN,
IGDCC4, ZNF66, CASP14, SLC30A7, RANBP17, PRR11, PARD6B, RP11-153M7.3, SLFN13, IRF1, REXO1L1P, GSTO2, KCNMB1, KCNE4, NUP43, PPARA, TSPAN6, ZBTB8B, MIR1915HG, ZFP42, KRT18P28, PKD1L2, METTL8, ZNF713, ACSM3,
ZNF665, ZBTB8A, RP4-635E18.9, FBXO48, CABP4, RPL7, EEF1A1P6, IYD, SLIRP-OT1, FUT2, ADAM29, EPHA1, TTC39C, POTEC, SKIL, POGLUT1, SNX29P2, GSG1, HTN1, VN1R8P, ACOXL, CASP2, C1QTNF6, SKIDA1, SLC14A2,
CRISPLD2, TMEM209, MLANA, LINC02898, ARF6, RP3-449O17.1, TLK1, IL12RB1, KIF20B, CEP112, REEP3, SOX11, LGSN, SPN, CA5B, PARP15, CA5A, CCAR1, CGAS, CFAP69, SRSF6, RAP2C, TTC17, PCLAF, SMAGP,
ECT2, TNIP3, NDUFV2P1, ZNF716, AKR1B15, LYL1, IQANK1, CYP4F8, G3BP1, UVSSA, NBEAL1, CTC-281F24.3, RNF135, CA6, AKAP13, FOXI3, HPSE, GJC1, C16orf54, KCNA7, SLFN12L, PKP2, APELA, TLCD2, ITGAX,
GTF2IP7, PPP1CB, WDR90, BCDIN3D, NUSAP1, AP1S3, PPP6R3, AL354828.1, CDH17, TRIM73, ADGRF1, KLRK1, SLC22A25, SEC22B, ENAH, SH2D4A, PPP1R3A, LDHAL6CP, NXNL2, SLC30A2, SEC14L3, SP110, G6PC1, CNKSR3, SLC15A1
